Organism: Homo sapiens
Source: DisGeNET, all sources
Class: Disease or Syndrome

Score 0.3 or more (1):
AR

Score below 0.1, mostly text-mined (10):
GART, PAICS, NR5A1, MECP2, AMH, CD38, GH1, RNF4, MAMLD1, NCOA2

Disease: Reifenstein Syndrome
UMLS: C0268301
